Isurus oxyrinchus: curated Gene Ontology annotations
Source: UniProt-GOA
Evidence codes: ISS sequence or structural similarity

mitochondrial inner membrane (cellular component, GO:0005743)
- mt-cyb (Cytochrome b): located in, ISS
